Organism: Homo sapiens
Source: miEAA, NPInter mature

microRNAs (12):
hsa-miR-145-3p, hsa-miR-192-3p, hsa-miR-199a-5p, hsa-miR-199b-5p, hsa-miR-215-5p, hsa-miR-22-3p, hsa-miR-330-3p, hsa-miR-370-3p, hsa-miR-377-3p, hsa-miR-490-3p, hsa-miR-5195-3p, hsa-miR-6893-3p

microRNA set: GCN1L1
